p53wt cSCC second
Homo sapiens, Enrichr library Enrichr Users Contributed Lists 2020

Set type: gene lists contributed by users
Resource: https://maayanlab.cloud/Enrichr

Genes (119):
ABI1 AKAP11 ANKIB1 ANKRD11 ANKRD17 ANKRD33B ARID1B ASCC3 ASH1L BAG4 BCL11A BOLA3 BRD1 CALCRL CBLB CCDC152 CCND3 CNOT2 CSDE1 CSNK2A2 CTBP1 CUL1 DGKD DNAJB6 EIF4ENIF1
EMG1 EVI2B EXOC2 FAF1 FAM178B GFI1 GHRL GOSR1 GTF2E1 GXYLT1 HECA HIPK1 HP1BP3 IFIH1 ISM1 KCMF1 KIDINS220 LCOR LCP1 LSM1 LUC7L2 MBNL1 MLLT3 MTMR6 MYSM1
NAA30 NAP1L4 NAPB NCOA2 NIPBL NMD3 NMT2 NOTCH1 NR2C1 OMG OSTC PDCD10 PLCG1 PPM1A PPP3R1 PREX1 PUM2 RAB10 RABL3 RASSF2 RCSD1 RMND5A ROCK2 RTN3 SAP130
SEC11A SEC31A SEC62 SERPINF1 SETD5 SLC30A9 SMAD5 SNX13 SOCS6 SPIN1 SPRED1 ST13 ST13P4 ST13P5 ST3GAL1 STK4 SUZ12 TAF15 TAX1BP1 TMCC1 TMEM131 TMEM39B TNFAIP8 TNKS2 TNRC6A
TNRC6B TRAM1 TRIP12 TSPAN12 UBE2D3 UBE2V2 UBE3C UBL3 USP12 USP34 USP47 USP6NL USP9X VCPIP1 ZFAND6 ZMIZ1 ZMIZ2 ZXDC ZZZ3
